GO term: spindle pole
Species: Xenopus tropicalis
Database: Gene Ontology annotations
Description: Either of the ends of a spindle, where spindle microtubules are organized; usually contains a microtubule organizing center and accessory molecules, spindle microtubules and astral microtubules.
Identifier: GO:0000922
Parent terms: is a cellular anatomical structure; part of spindle
Child terms with annotated genes: polar microtubule (2); spindle pole centrosome (5); meiotic spindle pole (1); mitotic spindle pole (12)
Aspect: cellular component
Evidence codes: IBA biological aspect of ancestor; IEA electronic annotation; ISS sequence or structural similarity

Genes annotated directly (7):
- cep44 (centrosomal protein 44kDa): located in, ISS; IEA | is active in, IBA
- cul3 (cullin 3): located in, ISS
- dync2i1 (dynein 2 intermediate chain 1): colocalizes with, IBA
- sbds (SBDS ribosome assembly guanine nucleotide exchange factor): located in, ISS
- spdl1 (spindle apparatus coiled-coil protein 1): located in, ISS
- tpx2 (TPX2, microtubule-associated): located in, IEA | colocalizes with, IBA
- wdr73 (WD repeat domain 73): colocalizes with, IBA

Genes annotated directly: located in, IEA (34):
- topbp1 (DNA topoisomerase II binding protein 1)
- nek6 (NIMA-related kinase 6)
- rae1 (ribonucleic acid export 1)
- odf2 (outer dense fiber of sperm tails 2)
- mcrs1 (microspherule protein 1)
- tubgcp2 (tubulin gamma complex component 2)
- nek7 (NIMA-related kinase 7)
- ralbp1 (ralA binding protein 1)
- katnal1 (katanin p60 subunit A-like 1)
- rmdn3 (regulator of microtubule dynamics 3)
- kif15 (kinesin family member 15)
- mad1l1 (mitotic arrest deficient 1 like 1)
- tubgcp6 (tubulin gamma complex component 6)
- brcc3 (BRCA1/BRCA2-containing complex subunit 3)
- bccip (BRCA2 and CDKN1A interacting protein)
- hnrnpu (heterogeneous nuclear ribonucleoprotein U (scaffold attachment factor A))
- cpeb1 (cytoplasmic polyadenylation element binding protein 1)
- kansl3 (KAT8 regulatory NSL complex subunit 3)
- cep104 (centrosomal protein 104kDa)
- nek2 (NIMA related kinase 2)
- mapre1 (microtubule associated protein RP/EB family member 1)
- tubgcp4 (tubulin gamma complex component 4)
- dync1i1 (dynein cytoplasmic 1 intermediate chain 1)
- aspm (abnormal spindle microtubule assembly)
- tbccd1 (TBCC domain containing 1)
- ttc28 (tetratricopeptide repeat domain 28)
- tubgcp5 (tubulin gamma complex component 5)
- birc6 (baculoviral IAP repeat containing 6)
- nup62 (nucleoporin 62kDa)
- tubgcp3 (tubulin gamma complex component 3)
- ppp2cb (protein phosphatase 2, catalytic subunit, beta isozyme)
- ddx11 (DEAD/H-box helicase 11)
- abraxas2 (abraxas 2, BRISC complex subunit)
- ppp2ca (protein phosphatase 2 catalytic subunit alpha)

Genes annotated directly: located in, IEA | is active in, IBA (7):
wdr62, cep95, cspp1, ckap5, unc119, cep19, cdc14a

Genes annotated directly: located in, ISS; IEA (4):
- katna1 (katanin p60 (ATPase containing) subunit A 1)
- katnal2 (katanin p60 subunit A-like 2)
- katnb1 (katanin regulatory subunit B1)
- kif11 (kinesin family member 11)

Genes annotated directly: is active in, IBA (15):
- ankrd53 (ankyrin repeat domain 53)
- aurka (aurora kinase A)
- aurkb (aurora kinase B)
- cdc14b (cell division cycle 14B)
- cenpf (centromere protein F)
- cep128 (centrosomal protein 128kDa)
- dctn1 (dynactin subunit 1)
- dennd1b (DENN/MADD domain containing 1B)
- lats2 (large tumor suppressor kinase 2)
- mtcl1 (microtubule crosslinking factor 1)
- nedd1 (NEDD1 gamma-tubulin ring complex targeting factor)
- plk1 (polo like kinase 1)
- plk2 (polo-like kinase 2)
- plk3 (polo-like kinase 3)
- plk5 (polo like kinase 5 (inactive))

Further genes annotated to more specific terms (12):
cdk5rap2, dlgap5, kash5, klhl22, map10, nde1, nin, numa1, rmdn1, rmdn2, sack1d, spout1
